# AGAP1-IT1

Organism: Homo sapiens
Source: miEAA, NPInter mature

microRNAs (1):
- hsa-miR-106a-3p
